Disease: Gilles de la Tourette syndrome
Species: Xenopus tropicalis
Database: Alliance of Genome Resources disease annotations
Description: A tic disorder that is characterized by multiple physical (motor) tics and at least one vocal (phonic) tic present for more than a year.
Identifier: DOID:11119
Synonyms: chronic motor and vocal tic disorder; combined multiple motor and vocal tic disorder; Gilles de la Tourette's disease; Gilles De La Tourette's Syndrome; GTS; Guinon's disease
Parent terms: is a syndrome; is a tic disorder; is a basal ganglia disease; is a Nervous System Heredodegenerative Disorders
Evidence codes: IEA electronic annotation

Associated genes (8):
- drd2 (dopamine receptor D2): marker via orthology, IEA based on Drd2 (Rno)
- tdo2 (tryptophan 2,3-dioxygenase): implicated via orthology, IEA based on TDO2 (Hsa)
- slc6a3 (solute carrier family 6 (neurotransmitter transporter), member 3): implicated via orthology, IEA based on Slc6a3 (Mmu)
- hdc (histidine decarboxylase): implicated via orthology, IEA based on Hdc (Mmu); IEA based on HDC (Hsa)
- baiap2 (BAI1-associated protein 2): implicated via orthology, IEA based on BAIAP2 (Hsa)
- met (MET proto-oncogene, receptor tyrosine kinase): implicated via orthology, IEA based on Met (Mmu)
- drd4 (dopamine receptor D4): implicated via orthology, IEA based on DRD4 (Hsa)
- slitrk1 (SLIT and NTRK like family member 1): implicated via orthology, IEA based on SLITRK1 (Hsa), Slitrk1 (Mmu)
